# bile acid secretion

Organism: Homo sapiens
Source: Gene Ontology annotations
Aspect: biological process
Evidence codes: IBA biological aspect of ancestor; IDA direct assay; IEA electronic annotation; IPI physical interaction; ISS sequence or structural similarity

The regulated release of bile acid, composed of any of a group of steroid carboxylic acids occurring in bile, by a cell or a tissue.

Genes annotated directly (6):
- ABCB4 (ATP binding cassette subfamily B member 4): involved in, ISS; IEA
- CASR (calcium sensing receptor): involved in, IEA
- NHERF1 (NHERF family PDZ scaffold protein 1): involved in, ISS; IEA
- SLC51A (solute carrier family 51 member A): involved in, IPI with SLC51B PMID:16317684
- SLC51B (SLC51 subunit beta): involved in, IPI with SLC51A PMID:16317684; IBA
- UGT1A3 (UDP glucuronosyltransferase family 1 member A3): involved in, IDA PMID:23756265

Identifier: GO:0032782
Parent terms: is a monocarboxylic acid transport; is a acid secretion
